Structure: adult anterior midgut epithelium
Species: Drosophila melanogaster
Database: Alliance of Genome Resources curated wild-type expression
Description: Anteriormost part of the adult midgut epithelium, bordering the acidic middle midgut at its posterior end. Enterocytes have distinct morphologies in different subregions of this portion of the epithelium.
Identifier: FBbt:00007040
Parent terms: is a cuboidal/columnar epithelium; is a gut epithelial section; part of adult midgut epithelium; part of adult anterior midgut

Genes expressed here (1):
- SLC5A11 (Sodium/solute co-transporter-like 5A11): (adult stage, in situ reporter) PMID:23542692
